Set: GOBP_NEGATIVE_REGULATION_OF_MYELOID_CELL_DIFFERENTIATION
Species: Mus musculus
Database: MSigDB 2026.2.Mm, GO biological process
Description: negative regulation of myeloid cell differentiation
Exact source: GO:0045638

Members (93):
- Adipoq (adiponectin, C1Q and collagen domain containing)
- Apcs (amyloid P component, serum)
- C1qc (complement component 1, q subcomponent, C chain)
- Calca (calcitonin/calcitonin-related polypeptide, alpha)
- Cartpt (CART prepropeptide)
- Ccl21b (C-C motif chemokine ligand 21B (leucine))
- Ccl3 (C-C motif chemokine ligand 3)
- Cdc73 (cell division cycle 73, Paf1/RNA polymerase II complex component)
- Cdk6 (cyclin dependent kinase 6)
- Ceacam1 (CEA cell adhesion molecule 1)
- Cib1 (calcium and integrin binding 1)
- Cldn18 (claudin 18)
- Clec2d (C-type lectin domain family 2, member d)
- Clec2g (C-type lectin domain family 2, member g)
- Clec2i (C-type lectin domain family 2, member i)
- Csf1r (colony stimulating factor 1 receptor)
- Ctnnb1 (catenin beta 1)
- Ctr9 (CTR9 homolog, Paf1/RNA polymerase II complex component)
- Cul4a (cullin 4A)
- Dll1 (delta like canonical Notch ligand 1)
- Erfe (erythroferrone)
- Fbn1 (fibrillin 1)
- Fbxw7 (F-box and WD-40 domain protein 7)
- Fstl3 (follistatin-like 3)
- Gabpa (GA repeat binding protein, alpha)
- Gata2 (GATA binding protein 2)
- Gpr137 (G protein-coupled receptor 137)
- Gpr137b (G protein-coupled receptor 137B)
- Gpr171 (G protein-coupled receptor 171)
- Gpr55 (G protein-coupled receptor 55)
- Gpr68 (G protein-coupled receptor 68)
- Hmgb3 (high mobility group box 3)
- Hoxa5 (homeobox A5)
- Hoxa7 (homeobox A7)
- Hoxa9 (homeobox A9)
- Hoxb8 (homeobox B8)
- Hspa9 (heat shock protein family A (Hsp70) member 9)
- Ifnb1 (interferon beta 1, fibroblast)
- Ifng (interferon gamma)
- Il4 (interleukin 4)
- Inpp4b (inositol polyphosphate-4-phosphatase, type II)
- Inpp5d (inositol polyphosphate-5-phosphatase D)
- Itpkb (inositol 1,4,5-trisphosphate 3-kinase B)
- Klf13 (Kruppel-like transcription factor 13)
- Ldb1 (LIM domain binding 1)
- Leo1 (Leo1, Paf1/RNA polymerase II complex component)
- Lmo2 (LIM domain only 2)
- Lrrc17 (leucine rich repeat containing 17)
- Ltf (lactotransferrin)
- Lyn (Lyn proto-oncogene, Src family tyrosine kinase)
- Mafb (MAF bZIP transcription factor B)
- Meis1 (Meis homeobox 1)
- Meis2 (Meis homeobox 2)
- Myb (Myb proto-oncogene, transcription factor)
- Myc (Myc proto-oncogene, bHLH transcription factor)
- Nf1 (neurofibromin 1)
- Nfkbia (nuclear factor of kappa light polypeptide gene enhancer in B cells inhibitor, alpha)
- Nme1 (NME/NM23 nucleoside diphosphate kinase 1)
- Paf1 (Paf1, RNA polymerase II complex component)
- Pf4 (platelet factor 4)
- Pias3 (protein inhibitor of activated STAT 3)
- Pik3r1 (phosphoinositide-3-kinase regulatory subunit 1)
- Pilrb1 (paired immunoglobin-like type 2 receptor beta 1)
- Prdm16 (PR domain containing 16)
- Prmt1 (protein arginine N-methyltransferase 1)
- Ptk2b (PTK2 protein tyrosine kinase 2 beta)
- Ptpn2 (protein tyrosine phosphatase, non-receptor type 2)
- Qki (quaking, KH domain containing RNA binding)
- Rab44 (RAB44, member RAS oncogene family)
- Rara (retinoic acid receptor, alpha)
- Rbm15 (RNA binding motif protein 15)
- Runx1 (runt related transcription factor 1)
- Sfrp1 (secreted frizzled-related protein 1)
- Skic8 (SKI8 subunit of superkiller complex)
- Stac2 (SH3 and cysteine rich domain 2)
- Stat5a (signal transducer and activator of transcription 5A)
- Stat5b (signal transducer and activator of transcription 5B)
- Taok3 (TAO kinase 3)
- Tcta (T cell leukemia translocation altered gene)
- Thoc5 (THO complex 5)
- Tjp2 (tight junction protein 2)
- Tmem178 (transmembrane protein 178)
- Tnfaip6 (tumor necrosis factor alpha induced protein 6)
- Tnfrsf11b (tumor necrosis factor receptor superfamily, member 11b (osteoprotegerin))
- Tob2 (transducer of ERBB2, 2)
- Trib1 (tribbles pseudokinase 1)
- Twist2 (twist basic helix-loop-helix transcription factor 2)
- Ubash3b (ubiquitin associated and SH3 domain containing, B)
- Ypel4 (yippee like 4)
- Zbtb46 (zinc finger and BTB domain containing 46)
- Zfp36 (zinc finger protein 36)
- Zfp36l1 (zinc finger protein 36, C3H type-like 1)
- Zfpm1 (zinc finger protein, multitype 1)
